Progenitor cells, Diaphragm
Mus musculus, singleCellBase

Subtypes: Fibro-adipogenic progenitors
Papers: Single-cell transcriptomics of 20 Mouse organs creates a Tabula Muris
Tissue: Diaphragm

Markers, PMID 30283141 (1):
- Pdgfra (platelet derived growth factor receptor, alpha polypeptide)
